Organism: Homo sapiens
Source: Rat Genome Database disease ontology annotations
Evidence codes: EXP inferred from experiment; IAGP association of genotype and phenotype; IDA direct assay; IEP expression pattern; IMP mutant phenotype; ISO sequence orthology; ISS sequence or structural similarity

Genes annotated directly (174):
- ABCA7: IAGP from ClinVar PMID:25741868
- ACTL6B: EXP from CTD PMID:28973294
- ADARB1: IEP PMID:20372915; IEP PMID:22226999; ISS from MouseDO
- AKT1: ISO PMID:18273716
- ALS2: IAGP from ClinVar; IAGP from ClinVar PMID:11586298; IAGP from ClinVar PMID:25741868 | susceptibility, IAGP PMID:11586297
- ANG: IAGP PMID:16501576; IAGP PMID:22190368; IEP PMID:19177252
- ANXA11: IAGP from ClinVar PMID:17576681; IAGP from ClinVar PMID:25741868
- AOX1: IAGP PMID:7570184
- APOE: severity, IAGP PMID:8899655
- AQP4: ISO PMID:19089902; ISO PMID:22987392
- ATG5 (autophagy related 5): ISO PMID:23851366
- ATOX1 (antioxidant 1 copper chaperone): disease progression, ISO PMID:19656261
- ATXN2: EXP from CTD PMID:27377857; IAGP from ClinVar PMID:25741868
- BAD: disease progression, ISO PMID:10582606
- BAK1: treatment, ISO PMID:20890041
- BAX: disease progression, ISO PMID:10582606 | severity, ISO PMID:20195368; ISO PMID:21193837 | treatment, ISO PMID:20890041; ISO PMID:24699224
- BCL2: disease progression, ISO PMID:10582606
- BCL2L1: disease progression, ISO PMID:10582606 | treatment, ISO PMID:18543336
- BECN1: ISO PMID:23851366
- BICD2: IAGP from ClinVar
- BID (BH3 interacting domain death agonist): ISO PMID:29440992
- BNIP3L: ISO PMID:29440992
- BPTF (bromodomain PHD finger transcription factor): IEP PMID:9225734
- C19orf12: IAGP from ClinVar PMID:21981780
- C3: ISO PMID:19050293
- C5AR1: ISO PMID:19050293
- C9orf72: EXP from CTD PMID:25442110
- CACNA1A: IAGP from ClinVar PMID:25741868
- CALCA: ISO PMID:21964254
- CAMK1G: EXP from CTD PMID:23624525
- CAV1: IAGP from ClinVar PMID:25741868
- CCNF: IAGP from ClinVar PMID:25741868
- CCR2: IEP PMID:16857270 | disease progression, IEP PMID:16857270
- CCS: treatment, IDA PMID:26826269
- CD40LG: EXP from CTD PMID:20348957; ISO PMID:20348957
- CDK5: ISO PMID:11343650
- CFAP410: EXP from CTD PMID:27455348; IAGP from ClinVar PMID:25741868
- CHMP2B: EXP from CTD PMID:16807408; IAGP PMID:16807408; IAGP from ClinVar PMID:25741868
- CHRNA3: IAGP from ClinVar PMID:25741868
- CHRNA4: IAGP from ClinVar PMID:25741868
- CHRNB4 (cholinergic receptor nicotinic beta 4 subunit): IAGP from ClinVar PMID:25741868
- CNTF: susceptibility, ISO PMID:11951178
- CTSH: ISO PMID:17583678
- DAO: IAGP from ClinVar PMID:25741868
- DBR1: EXP from CTD PMID:23104007
- DCTN1: IAGP from ClinVar PMID:15326253; IAGP from ClinVar PMID:16240349; IAGP from ClinVar PMID:17824900; 1 more
- DDX20: IAGP from ClinVar PMID:25741868
- DNAJC7: IAGP from ClinVar PMID:25741868
- DNMT3A: ISO PMID:24399935
- DPP6: EXP from CTD PMID:18084291; IAGP PMID:18708572
- DYNC1H1 (dynein cytoplasmic 1 heavy chain 1): IAGP from ClinVar
- EIF2AK2: IEP PMID:12675919
- ELP3: IAGP from ClinVar PMID:25741868
- EPO: disease progression, IEP PMID:17368721
- ERBB4: EXP from CTD PMID:32065797; IAGP from ClinVar PMID:25741868
- ERCC6L2: EXP from CTD PMID:30879219
- ESRRA: EXP from CTD PMID:22975021
- EWSR1: IAGP from ClinVar PMID:25741868
- FIG4: IAGP from ClinVar PMID:17572665; IAGP from ClinVar PMID:17576681; IAGP from ClinVar PMID:19118816; 2 more
- FUS: EXP from CTD PMID:28478440; IAGP from ClinVar PMID:19251627; IAGP PMID:22055719; 2 more
- GDNF (glial cell derived neurotrophic factor): IEP PMID:10447463
- GFAP (glial fibrillary acidic protein): EXP from CTD PMID:11723166
- GJC2: ISO PMID:24597481
- GLE1: IAGP from ClinVar PMID:25741868
- GLT8D1: IAGP from ClinVar; IAGP from ClinVar PMID:25741868
- GOT1: treatment, IDA PMID:26113413
- GRN: disease progression, IEP PMID:21107132; ISO PMID:21107132 | onset, IAGP PMID:18184915
- GSK3A: IDA PMID:12675919
- GSK3B: IDA PMID:12675919
- GSR: EXP from CTD PMID:16681429
- GSTP1: EXP from CTD PMID:16109392
- HDAC4: severity, IEP PMID:23824486
- HES1: ISO PMID:26067594
- HEY1: ISO PMID:26067594
- HMGB1: severity, IDA PMID:23639787
- HNRNPK: ISO PMID:19323997
- HRK: ISO PMID:29440992
- IGF1R: onset, ISO PMID:18683239
- IGF2R: ISO PMID:18441505
- ITIH4: IEP PMID:23436019 | disease progression, ISO PMID:23436019
- ITPR2: susceptibility, IAGP PMID:17827064
- JAG1: ISO PMID:26067594
- KCNJ10: ISO PMID:22987392
- KDR: IEP PMID:16410746
- KEAP1: IEP PMID:18957896
- KIF1A: IAGP from ClinVar PMID:21820098
- KIF1B: ISO PMID:17418584 | onset, ISO PMID:24904291
- KIF5A: IAGP from ClinVar PMID:25741868
- LCN2: ISO PMID:23431168
- LRRK2: IEP PMID:21375368
- MAML1: ISO PMID:26067594
- MAP1LC3A: ISO PMID:23851366
- MAP3K5: ISO PMID:15910777
- MAPK14: ISO PMID:15910777
- MATR3: IAGP from ClinVar PMID:25741868
- MFN1 (mitofusin 1): EXP from CTD PMID:22975021
- MFN2: EXP from CTD PMID:22975021
- MIR206: EXP from CTD PMID:22975021
- MIR214: EXP from CTD PMID:27538595
- MIR23A: EXP from CTD PMID:22975021
- MIR424: EXP from CTD PMID:27538595
- MIR455: EXP from CTD PMID:22975021
- MMP1: IEP PMID:19796283
- MMP2: ISO PMID:20441996 | severity, IEP PMID:19796283
- MMP9 (matrix metallopeptidase 9): ISO PMID:20441996 | severity, IEP PMID:19796283
- MOBP: EXP from CTD PMID:27455348; IAGP from ClinVar PMID:25741868
- MSTN: ISO PMID:16837207
- MT1A (metallothionein 1A): ISO PMID:16179515
- MT1X: ISO PMID:16179515
- MT2A: onset, ISO PMID:18000159
- MT3: IEP PMID:12417341; ISO PMID:12388585; ISO PMID:17097207
- MTHFR: susceptibility, IAGP PMID:21128869
- MTNR1A: disease progression, ISO PMID:23537713
- MTREX: IEP PMID:23006766
- NEFH: IAGP from ClinVar PMID:25741868; IAGP PMID:9931323 | treatment, ISO PMID:10686419
- NEFL: disease progression, IDA PMID:26273687 | severity, IEP PMID:30309882 | treatment, ISO PMID:10686419
- NEFM: ISO PMID:16006557
- NEK1: EXP from CTD PMID:26945885; IAGP from ClinVar PMID:21211617; IAGP from ClinVar PMID:25741868
- NFE2L2: EXP from CTD PMID:27012417; IEP PMID:18957896 | treatment, ISO PMID:22056419
- NOS2: ISO PMID:21867702
- NOTCH1: ISO PMID:26067594
- NRF1: EXP from CTD PMID:22975021
- NRG1: ameliorates, IMP PMID:32032731
- OPTN: EXP from CTD PMID:21059646; IAGP PMID:20428114; IAGP PMID:21613650; 2 more
- PFN1: IAGP from ClinVar PMID:25741868
- PGF: IEP PMID:22119626
- PLA2G4A: EXP from CTD PMID:15816863
- PNPLA6: IAGP from ClinVar PMID:25741868
- PON1: EXP from CTD PMID:28070599; IAGP from ClinVar PMID:25741868
- PON2: IAGP PMID:16822964
- PON3 (paraoxonase 3): IAGP PMID:16822964
- PPARGC1A: EXP from CTD PMID:22975021; IEP PMID:23147503; IMP PMID:22102466; 1 more
- PPARGC1B: EXP from CTD PMID:22975021
- PPP1R15A: ISO PMID:23118353
- PTGS2: EXP from CTD PMID:11220737; IEP PMID:14511332
- PTPRZ1: treatment, ISO PMID:25113670
- RARA: ISO PMID:17956549
- RUNX1: ISO PMID:18000159
- SARM1: IAGP from ClinVar PMID:25741868
- SCFD1: EXP from CTD PMID:27455348; IAGP from ClinVar PMID:25741868
- SERPINF1: IEP PMID:12067231
- SETX: IAGP from ClinVar PMID:21190393; IAGP from ClinVar PMID:25741868
- SIGMAR1: EXP from CTD PMID:24885036
- SIRT1 (sirtuin 1): ISO PMID:17581637
- SLC11A2: onset, IAGP PMID:21276595
- SLC1A2: EXP from CTD PMID:11723166; IEP PMID:9539131
- SLC31A1: disease progression, ISO PMID:19656261
- SLC6A1: EXP from CTD PMID:20132478
- SMARCA4: EXP from CTD PMID:28973294
- SOD1: EXP from CTD PMID:10025816; IAGP from ClinVar PMID:10889018; IAGP from ClinVar PMID:11408340; 5 more | treatment, IDA PMID:26826269
- SOD2: EXP from CTD PMID:8866423
- SPG11 (SPG11 vesicle trafficking associated, spatacsin): IAGP from ClinVar PMID:18337587; IAGP from ClinVar PMID:19466474; IAGP from ClinVar PMID:25741868
- SPTAN1: IAGP from ClinVar PMID:25741868
- SPTLC1: IAGP from ClinVar PMID:25741868
- SQSTM1: EXP from CTD PMID:19765191; IAGP from ClinVar PMID:11473345; ISO PMID:23851366
- SS18L1: EXP from CTD PMID:28973294; IAGP from ClinVar PMID:25741868
- STEAP2 (STEAP2 metalloreductase): disease progression, ISO PMID:19656261
- SYT13: IEP PMID:32065260
- TAF15: IAGP from ClinVar PMID:25741868
- TARDBP: EXP from CTD PMID:18372902; IAGP from ClinVar PMID:18309045; IAGP PMID:18309045; 5 more | disease progression, IEP PMID:21998667
- TBK1: IAGP from ClinVar PMID:16199547
- TFAM: severity, IMP PMID:22354563
- TNF: ISO PMID:13678668
- TNFRSF21 (TNF receptor superfamily member 21): EXP from CTD PMID:24113175
- TP53: EXP from CTD PMID:17434459
- TUBA4A: EXP from CTD PMID:28478440; IAGP from ClinVar PMID:25741868
- TXNRD1: susceptibility, IAGP PMID:18996185
- UBB: EXP from CTD PMID:22994484
- UBQLN2 (ubiquilin 2): IAGP PMID:21857683
- UNC13A (unc-13 homolog A): EXP from CTD PMID:19734901; IAGP PMID:19734901; IAGP from ClinVar PMID:23141412; 1 more
- VAPB: IAGP PMID:15372378
- VDR: susceptibility, IAGP PMID:26190642
- VEGFA: IEP PMID:16410746
- VRK1 (VRK serine/threonine kinase 1): IAGP from ClinVar PMID:18414213

Genes annotated directly: ISS from MouseDO (4):
EPG5, PSMC4, STMN2, ZNF106

Shown not to apply (4):
- UNC13A : no association, IAGP PMID:20385924
- ANG : no association, IAGP PMID:17462671
- DPP6 : no association, IAGP PMID:20137488
- MTHFR : no association, IAGP PMID:21868135

Further genes annotated to more specific terms (69):
GSX2 CST3 WNT7A TTC3 VPS54 CTSD UBQLN1 KIF5C JAK3 ERLIN1 INA TLE3 SYNE1 FGF6 TIAM1 TMSB4X LAT HNRNPA1 CREBBP CYLD CAMTA2 PCDHA10 SELPLG CLIP1 OTOG
SEC61B XIAP PDGFA KIF3C SNAI1 RXRA JAGN1 CD68 SLC25A16 GDI1 CD7 SIX2 HAUS7 SERPINA3 FAAH2 PRPH FOS SNCG VCP BSG ISLR2 CHCHD10 CLU ADAM10 GBX2
HSF1 PENK TRPM7 GABRA1 LDLR GRIA3 CASP1 PLEKHG5 PPP2R5B TIA1 CALB2 SHC1 JUND SPG7 VIM LRP12 DBX1 FOLH1 FMO1

Disease: amyotrophic lateral sclerosis
A motor neuron disease that is characterized by muscle spasticity, rapidly progressive weakness due to muscle atrophy, difficulty in speaking, swallowing, and breathing.
Identifier: DOID:332
Synonyms: ALS; AMYOTROPHIC LATERAL SCLEROSIS, TYPICAL; bulbar motor neuron disease; Charcot disease; Gehrig's disease; Gehrig disease
Parent terms: is a spinal cord disease; is a MOTOR NEURON ATROPHY; is a TDP-43 Proteinopathies
Child terms with annotated genes: amyotrophic lateral sclerosis type 8 (1); amyotrophic lateral sclerosis type 1 (62); amyotrophic lateral sclerosis type 6 (1); amyotrophic lateral sclerosis type 9 (1); amyotrophic lateral sclerosis type 10 (5); amyotrophic lateral sclerosis type 11 (1); amyotrophic lateral sclerosis type 12 (1); amyotrophic lateral sclerosis type 15 (1); amyotrophic lateral sclerosis type 16 (11); amyotrophic lateral sclerosis type 18 (1); amyotrophic lateral sclerosis type 19 (1); amyotrophic lateral sclerosis type 20 (1); amyotrophic lateral sclerosis type 21 (1); amyotrophic lateral sclerosis type 22 (1); amyotrophic lateral sclerosis type 23 (1); sporadic amyotrophic lateral sclerosis (2); amyotrophic lateral sclerosis type 24 (1); amyotrophic lateral sclerosis type 25 (1); amyotrophic lateral sclerosis type 26 (1); amyotrophic lateral sclerosis type 28 (1); amyotrophic lateral sclerosis-parkinsonism/dementia complex 1 (1); Juvenile Amyotrophic Lateral Sclerosis (8); Frontotemporal Dementia and/or Amyotrophic Lateral Sclerosis (13)
